GO term: root radial pattern formation
Species: Arabidopsis thaliana
Database: Gene Ontology annotations
Description: The radial pattern formation process that results in the formation of the different tissues of the root around its radial axis.
Identifier: GO:0090057
Parent terms: is a radial pattern formation; part of root development
Aspect: biological process
Evidence codes: IBA biological aspect of ancestor; IGI genetic interaction; IMP mutant phenotype

Genes annotated directly (9):
- AT1G16510 (SAUR-like auxin-responsive protein family): acts upstream of or within, IMP PMID:23396598
- AT2G18490 (C2H2-like zinc finger protein): acts upstream of or within, IMP PMID:26970019
- AT5G02460 (Dof-type zinc finger DNA-binding family protein): acts upstream of or within, IGI with DOF2.4, TMO6 PMID:30626969
- DOF2.4 (DNA binding with one finger 2.4): acts upstream of or within, IGI with AT5G02460, TMO6 PMID:30626969
- DOF6 (Dof-type zinc finger DNA-binding family protein): acts upstream of or within, IGI with DOF2.4, AT5G02460, TMO6 PMID:30626969 | involved in, IBA
- HCA2 (Dof-type zinc finger DNA-binding family protein): acts upstream of or within, IGI with OBP2, DOF2.4, DOF6, AT5G02460 PMID:30626969 | involved in, IBA
- OBP2 (Dof-type zinc finger DNA-binding family protein): acts upstream of or within, IGI with DOF2.4, DOF6, AT5G02460, HCA2 PMID:30626969
- SIEL (ARM repeat superfamily protein): acts upstream of or within, IMP PMID:21924907
- TMO6 (TARGET OF MONOPTEROS 6): acts upstream of or within, IGI with DOF2.4, AT5G02460 PMID:30626969 | involved in, IBA
